Structure: foramen rotundum
Species: Mus musculus
Database: Alliance of Genome Resources curated wild-type expression
Identifier: EMAPA:18712
Parent terms: part of chondrocranium
Aspect: anatomical structure

Genes expressed here (1):
- Trip10 (thyroid hormone receptor interactor 10): (TS23, RNA in situ) PMID:21267068
